DNA helicase activity (GO:0003678)
Mus musculus, miEAA, GO Annotations indirect mature

microRNAs (53):
mmu-miR-105, mmu-miR-1195, mmu-miR-1199-5p, mmu-miR-124-3p, mmu-miR-125b-2-3p, mmu-miR-136-5p, mmu-miR-140-5p, mmu-miR-149-5p, mmu-miR-17-5p, mmu-miR-1896, mmu-miR-1983, mmu-miR-212-5p, mmu-miR-224-5p, mmu-miR-291a-3p, mmu-miR-294-3p, mmu-miR-295-3p, mmu-miR-297a-5p, mmu-miR-298-5p, mmu-miR-301b-3p, mmu-miR-302a-3p, mmu-miR-302b-3p, mmu-miR-302d-3p, mmu-miR-3065-5p, mmu-miR-3089-5p, mmu-miR-3097-3p,
mmu-miR-3105-3p, mmu-miR-324-3p, mmu-miR-3473c, mmu-miR-3473d, mmu-miR-412-3p, mmu-miR-452-3p, mmu-miR-466d-5p, mmu-miR-466h-5p, mmu-miR-466i-5p, mmu-miR-466j, mmu-miR-466k, mmu-miR-466l-5p, mmu-miR-466m-5p, mmu-miR-466n-5p, mmu-miR-509-5p, mmu-miR-5101, mmu-miR-5104, mmu-miR-541-5p, mmu-miR-544-5p, mmu-miR-669m-5p, mmu-miR-674-5p, mmu-miR-684, mmu-miR-709, mmu-miR-713, mmu-miR-717,
mmu-miR-804, mmu-miR-871-5p, mmu-miR-876-5p
